GO term: axonemal basal plate
Species: Mus musculus
Database: Gene Ontology annotations
Description: Part of the axoneme consisting of a highly electron-dense region at the distal end of the ciliary transition zone within the axonemal lumen at which the axonemal central pair of microtubules is connected to the rest of the axonemal structure.
Identifier: GO:0097541
Synonyms: axoneme basal plate
Parent terms: is a cellular anatomical structure; part of axoneme
Aspect: cellular component
Evidence codes: IBA biological aspect of ancestor; IDA direct assay

Genes annotated directly (2):
- Wdpcp (WD repeat containing planar cell polarity effector): is active in, IBA | located in, IDA PMID:24302887
- Ift88 (intraflagellar transport 88): located in, IDA PMID:24302887
